# autosomal recessive progressive external ophthalmoplegia 1

Organism: Homo sapiens
Source: Alliance of Genome Resources disease annotations
Evidence codes: IAGP association of genotype and phenotype

A chronic progressive external ophthalmoplegia that has material basis in homozygous or compound heterozygous mutation in the POLG gene on chromosome 15q26.1.

Associated genes (1):
- POLG (DNA polymerase gamma, catalytic subunit): implicated, IAGP

Identifier: DOID:0111522
Synonyms: PEOB1; progressive external ophthalmoplegia with mitochondrial dna deletions, autosomal recessive 1
Parent terms: is a Progressive External Ophthalmoplegia with Mitochondrial DNA Deletions, Autosomal Recessive
